Gene set: roaming increased WBPhenotype:0002319
Species: Caenorhabditis elegans
Database: WormEnrichr library Phenotypes WormBase 2018
Set type: genes associated with a phenotype

Genes (131):
- 21ur-14233 (ncRNA)
- acd-2 (DEgenerin Like)
- acr-10 (AcetylCholine Receptor)
- acr-11 (AcetylCholine Receptor)
- acr-15 (Acetylcholine receptor subunit alpha-type acr-15)
- acr-18 (AcetylCholine Receptor)
- acr-19 (AcetylCholine Receptor)
- acr-2 (Acetylcholine receptor subunit beta-type acr-2)
- acr-21 (AcetylCholine Receptor)
- acr-23 (Acetylcholine receptor monepantel-1;Betaine receptor acr-23)
- acr-3 (Acetylcholine receptor subunit beta-type acr-3)
- acr-6 (AcetylCholine Receptor)
- apb-1 (AP complex subunit beta)
- asic-2 (Degenerin-like protein asic-2)
- bas-1 (Aromatic-L-amino-acid decarboxylase)
- basl-1 (Aromatic-L-amino-acid decarboxylase)
- C02D4.9 (ncRNA)
- C15C8.6 (Serpentine Receptor, class Z)
- C15C8.8 (uncharacterized protein)
- cat-2 (Biopterin-dependent aromatic amino acid hydroxylase family profile domain-containing protein;Tyrosine 3-monooxygenase)
- cat-4 (GTP cyclohydrolase 1)
- daf-3 (Smad protein daf-3)
- daf-5 (Ski protein homolog)
- dat-1 (Sodium-dependent dopamine transporter)
- del-1 (Amiloride-sensitive sodium channel subunit alpha;Degenerin del-1)
- del-4 (Amiloride-sensitive sodium channel)
- del-7 (Acid-sensing ion channel 1-like)
- del-9 (DEgenerin Like)
- delm-1 (DEgenerin Linked to Mechanosensation)
- delm-2 (DEgenerin Linked to Mechanosensation)
- dnc-1 (Dynactin subunit 1;Dynein associated protein domain-containing protein)
- dop-3 (Dopamine receptor 3)
- E02H1.1 (putative dimethyladenosine transferase)
- eat-16 (RGS domain-containing protein;Regulator of G-protein signaling 7)
- egas-2 (EGF-like domain-containing protein)
- egas-3 (EGF-like domain-containing protein)
- egl-13 (HMG box domain-containing protein;Transcription factor egl-13)
- egl-17 (uncharacterized protein)
- egl-2 (Potassium voltage-gated channel protein eag)
- egl-23 (Potassium channel domain-containing protein)
- egl-28
- egl-30 (Guanine nucleotide-binding protein subunit alpha)
- egl-36 (Potassium voltage-gated channel protein egl-36)
- egl-40
- egl-44 (TEA domain-containing protein;Transcription enhancer factor-like protein egl-44)
- egl-9 (Hypoxia-inducible factor prolyl hydroxylase)
- flp-10 (FMRF-Like Peptide)
- flp-11 (SPLDEEDFAPESPLQ-amide)
- flp-12 (FMRF-Like Peptide)
- flp-16 (GQTFVRF-amide)
- flp-17 (FMRF-Like Peptide)
- flp-18 (SVPGVLRF-amide 3)
- flp-19 (WANQVRF-amide)
- flp-25 (FMRF-Like Peptide)
- flp-28 (FMRF-Like Peptide)
- flp-3 (TPLGTMRF-amide)
- flp-33 (FMRF-Like Peptide)
- flp-6 (QQDSEVEREMM)
- gar-2 (G-protein coupled receptors family 1 profile domain-containing protein;Muscarinic acetylcholine receptor gar-2)
- goa-1 (Guanine nucleotide-binding protein G(o) subunit alpha)
- gpa-1 (Guanine nucleotide-binding protein alpha-1 subunit)
- gpa-10 (Guanine nucleotide-binding protein alpha-10 subunit)
- gpa-11 (Guanine nucleotide-binding protein alpha-11 subunit)
- gpa-13 (Guanine nucleotide-binding protein alpha-13 subunit)
- gpa-14 (Guanine nucleotide-binding protein alpha-14 subunit)
- gpa-15 (Guanine nucleotide-binding protein alpha-15 subunit)
- gpa-16 (Guanine nucleotide-binding protein alpha-16 subunit)
- gpa-17 (G Protein, Alpha subunit)
- gpa-2 (Guanine nucleotide-binding protein alpha-2 subunit)
- gpa-3 (Guanine nucleotide-binding protein alpha-3 subunit)
- gpa-4 (Guanine nucleotide-binding protein alpha-4 subunit)
- gpa-5 (Guanine nucleotide-binding protein alpha-5 subunit)
- gpa-7 (Guanine nucleotide-binding protein alpha-7 subunit)
- gpa-8 (Guanine nucleotide-binding protein alpha-8 subunit)
- gpa-9 (Guanine nucleotide-binding protein alpha-9 subunit)
- ins-16 (INSulin related)
- K11G12.9 (ncRNA)
- lev-8 (AcetylCholine Receptor)
- lin-39 (Homeobox protein lin-39)
- lon-2 (LONg)
- lov-1 (Location of vulva defective 1)
- M01A10.7 (ncRNA)
- mod-1 (Serotonin-gated chloride channel mod-1)
- nlp-1 (Neuropeptide-like protein 1)
- nlp-12 (Neuropeptide-Like Protein)
- nlp-14 (Neuropeptide-Like Protein)
- nlp-15 (Neuropeptide-Like Protein)
- nlp-17 (Neuropeptide-Like Protein)
- nlp-18 (Neuropeptide-Like Protein)
- nlp-2 (Neuropeptide-Like Protein)
- nlp-20 (Neuropeptide-Like Protein)
- npr-1 (Neuropeptide receptor npr-1)
- npr-3 (Neuropeptide receptor 3)
- ocr-4 (Ion transport domain-containing protein)
- ocrl-1 (Rho-GAP domain-containing protein)
- odr-3 (Guanine nucleotide-binding protein alpha-17 subunit)
- osm-9 (Ion transport domain-containing protein)
- pkc-1 (Protein kinase C;Protein kinase C-like 1B)
- pmk-1 (Mitogen-activated protein kinase pmk-1)
- sem-4 (Spalt-like protein sem-4)
- ser-1 (G-protein coupled receptors family 1 profile domain-containing protein)
- ser-2 (G-protein coupled receptors family 1 profile domain-containing protein;Tyramine receptor Ser-2)
- ser-5 (G-protein coupled receptors family 1 profile domain-containing protein)
- ser-6 (G-protein coupled receptors family 1 profile domain-containing protein)
- ser-7 (G-protein coupled receptors family 1 profile domain-containing protein)
- snf-10 (Transporter)
- snf-11 (Transporter)
- snf-2 (Transporter)
- snf-4 (pseudo)
- snf-7 (Transporter)
- snf-8 (pseudo)
- sup-9 (Two pore potassium channel protein sup-9)
- syg-1 (Ig-like domain-containing protein;Synaptogenesis protein syg-1)
- T01B6.1 (uncharacterized protein)
- T19A6.1 (PQ-loop repeat-containing protein 1)
- T19C4.12 (ncRNA)
- T19C4.17 (ncRNA)
- T19C4.19 (ncRNA)
- T19C4.t1 (tRNA-Leu)
- tdc-1 (Tyrosine decarboxylase)
- tom-1 (Lethal giant larvae homologue 2 domain-containing protein;V-SNARE coiled-coil homology domain-containing protein)
- trp-1 (Transient receptor ion channel domain-containing protein;Transient-receptor-potential-like protein)
- trp-2 (Transient receptor ion channel domain-containing protein)
- trpa-2 (Ion_trans domain-containing protein)
- trpl-2 (Ion_trans domain-containing protein)
- unc-105 (Degenerin-like protein unc-105)
- unc-127
- unc-29 (Acetylcholine receptor subunit beta-type unc-29)
- unc-8 (Degenerin unc-8)
- W07E11.1 (glutamate synthase (NADH))
- ZK1010.t1 (tRNA-Ser)
